GO term: phosphate-containing compound metabolic process
Species: Arabidopsis thaliana
Database: Gene Ontology annotations
Description: The chemical reactions and pathways involving the phosphate group, the anion or salt of any phosphoric acid.
Identifier: GO:0006796
Synonyms: phosphate metabolism
Parent terms: is a metabolic process
Child terms with annotated genes: phosphorylation (183); dephosphorylation (65)
Aspect: biological process
Evidence codes: IBA biological aspect of ancestor; IDA direct assay; IEA electronic annotation; IEP expression pattern; IMP mutant phenotype

Genes annotated directly (2):
- NPC3 (non-specific phospholipase C3): acts upstream of or within, IDA PMID:20045079
- PAP25 (purple acid phosphatase 25): acts upstream of or within, IDA PMID:25270985; IEP PMID:25270985; IMP PMID:25270985

Genes annotated directly: involved in, IEA; IBA (6):
PPa6 PPa2 PPa4 PPa3 PPa5 PPa1

Further genes annotated to more specific terms (247):
SRPK4, GSK1, AT3G05640, MPK4, MTM2, AT2G01900, CDKB1;1, ckl4, WOL, RK2, CPK1, CERK1, AT3G03940, AT2G01210, AT5G35580, AME3, SIP4, PERK1, PAPP2C, CPK13, FER, WNK3, PAP8, PI4K GAMMA 7, PBCP,
AT3G63240, CKL6, GALK, AT3G23310, CIPK8, CAK1AT, PAP1, IMPL1, NP1, ZIGA4, WNK6, SSP4, RIPK, TOPP3, 5PTase14, MAPKKK6, 5PTase12, CDL1, 5PTASE13, WNK9, AT1G17340, DSPTP1, MKK9, THE1, GalAK,
AT4G10010, D6PKL1, WNK7, CSK, UCN, PEPKR1, AT1G79620, VTC4, SAC8, AT4G13160, AT5G25440, AT3G20200, MAPKKK20, BST1, AT3G17850, AT5G65600, AT3G16800, AT3G14205, TOPP4, AT5G60280, AT5G27930, MAPKKK14, AT1G03920, AT4G03260, CVL1,
ARR4, GCN2, LPP4, AT4G13000, LRR XI-23, PP2A-2, AT4G16970, AT2G37440, SSP4b, AT3G43220, SD1-13, CPK6, FC2, ATPI4K ALPHA, AT1G67580, PIRL3, AT5G24430, AT4G28650, WNK1, AT3G45410, BIN2, MAPKKK7, FRA3, SKdZeta, AT4G02630,
PHOT2, CDPK1, CRK1, PK1, AT5G04980, AT5G20840, 5PTASE11, YAK1, MAPKKK18, HL, CKB1, GPP1, AT1G68330, GHR1, RK1, SNRK2.1, CDC25, MAPKKK13, WAKL2, AT5G38210, SK 11, HT1, SNF4, GRIK2, APK,
MEKK1, AT3G24715, SD1-29, EMS1, CPK28, MEE62, PSEUDOSRKA, AT2G40120, ABI2, AT1G56720, PI4K GAMMA 4, AT3G09970, CKI1, PBS1, IRE1A, OST1, SERK1, KIN11, AT5G18190, AT2G43850, AT4G05150, AT3G61160, CDKB2;2, CDPK2, SD2-5,
AT1G11330, AT3G58830, LPP2, AGC2-1, RLK4, AT3G59110, AT3G23750, IP5PI, PP2C74, NP3, CKA2, HAE, AT4G11570, CPK17, BIK1, STY46, CRK2, ATSAC1B, TOR, PDK, AT1G71710, SK13, AT1G11440, SERK4, AT1G01540,
WNK4, RIN4, CVP2, MPK3, AT2G31800, PDK1, PTEN1, AT1G51850, SPP1, NEK5, AT2G24360, GRIK1, PWD, CTR1, WIN2, GS1, AUR3, SSP5, MPK12, LPPbeta, AT2G25760, SERK5, AT5G18910, AT3G13690, CRK3,
PPK1, HLECRK, AT5G49760, MPK2, RHD4, AT5G65530, MPK17, AT1G16670, CLV1, CDPK6, AT3G45430, FYPP3, WNK2, MAPKKK5, EDR1, PHOT1, ATPK7, MTM1, MPK6, AT3G17410, SK32, TAP38, PP2C52, D6PK, EYA,
PERK5, WNK8, PPCK2, MAPKKK16, AT5G09890, CRY1, IP5PII, S6K2, SIK1, EMB1290, PEN2, PP2A-4, ABI1, TOPP2, WNK5, ALE2, ATSK12, ATB BETA, AT1G17160, LPP3, D6PKL2, ATSAC1
